# autosomal recessive nonsyndromic deafness 89

Organism: Xenopus laevis
Source: Alliance of Genome Resources disease annotations
Evidence codes: IEA electronic annotation

An autosomal recessive nonsyndromic deafness that has material basis in mutation in the KARS gene on chromosome 16q23.

Associated genes (2):
- kars1.L (lysyl-tRNA synthetase 1 L homeolog): implicated via orthology, IEA based on KARS1 (Hsa)
- kars1.S (lysyl-tRNA synthetase 1 S homeolog): implicated via orthology, IEA based on KARS1 (Hsa)

Identifier: DOID:0110534
Synonyms: AUTOSOMAL RECESSIVE NONSYNDROMIC HEARING LOSS 89; DEAFNESS, AUTOSOMAL RECESSIVE 89; DFNB89
Parent terms: is a autosomal recessive nonsyndromic deafness
